# abnormal cerebellar granule cell morphology

Organism: Mus musculus (genes given as human orthologs)
Source: Harmonizome dataset MPO Gene-Phenotype Associations
Set type: phenotype
Association: gene-phenotype associations from phenotyping studies of knockout mice
Measurement: association by various assays depending on phenotype

any structural anomaly of the small neurons of the cerebellar granule cell layer that send parallel fibers to the upper molecular layer, where they synapse with Purkinje cell dendrites (Mammalian Phenotype Ontology, MP_0004098)

Genes (32):
SCN8A, KCNJ6, LYST, PDYN, ATP2B2, POMK, GM2A, RORA, PLXNA2, CNTN1, UNC5C, PURA, CDK5R1, ASTN1, RPL27A, SEMA4C, NFIA, NFIB, PAX6, PLXNB2, POU1F1, NR1D1, AKT3, LGI1, APC2,
ABL1, USP14, CSTB, TNIK, PRKAB1, AIFM1, ATM

Link: http://www.informatics.jax.org/searches/Phat.cgi?id=MP:0004098
